# regulation of centrosome cycle (GO:0046605)

Organism: Rattus norvegicus
Source: miEAA, GO Annotations indirect mature

microRNAs (1):
- rno-miR-350
